Gene list: PMC3145766-pone.0022856.s007.xlsx-Down-reg-overrep-bp-BINGO-Unnamed 161
Species: Homo sapiens
Database: Enrichr library Rummagene signatures
Study: PMC3145766
Set type: gene sets mined from supplementary tables of open-access papers
Resource: https://rummagene.com/

Labelled down (10):
- PITX1 (paired like homeodomain 1)
- ZDHHC12 (zDHHC palmitoyltransferase 12)
- PPP1R13L (protein phosphatase 1 regulatory subunit 13 like)
- DCUN1D5 (defective in cullin neddylation 1 domain containing 5)
- TMEM209 (transmembrane protein 209)
- BAIAP2L2 (BAR/IMD domain containing adaptor protein 2 like 2)
- CCDC18 (coiled-coil domain containing 18)
- PPFIBP2 (PPFIB scaffold protein 2)
- PERP (p53 apoptosis effector related to PMP22)
- SLC25A26 (solute carrier family 25 member 26)
